CLIC4
Homo sapiens, miEAA, NPInter mature

microRNAs (210):
hsa-miR-100-3p, hsa-miR-103b, hsa-miR-106a-3p, hsa-miR-10a-3p, hsa-miR-1200, hsa-miR-1208, hsa-miR-122-3p, hsa-miR-1226-3p, hsa-miR-1238-3p, hsa-miR-1252-5p, hsa-miR-1257, hsa-miR-1258, hsa-miR-125b-2-3p, hsa-miR-1261, hsa-miR-1265, hsa-miR-1267, hsa-miR-1272, hsa-miR-1277-3p, hsa-miR-128-3p, hsa-miR-1283, hsa-miR-1284, hsa-miR-1302, hsa-miR-1305, hsa-miR-130a-3p, hsa-miR-130b-3p,
hsa-miR-132-3p, hsa-miR-1323, hsa-miR-138-2-3p, hsa-miR-139-3p, hsa-miR-141-3p, hsa-miR-142-3p, hsa-miR-1468-5p, hsa-miR-148a-3p, hsa-miR-148b-3p, hsa-miR-149-3p, hsa-miR-154-3p, hsa-miR-15b-3p, hsa-miR-16-2-3p, hsa-miR-1825, hsa-miR-185-3p, hsa-miR-186-3p, hsa-miR-194-3p, hsa-miR-195-3p, hsa-miR-19a-3p, hsa-miR-19b-1-5p, hsa-miR-19b-2-5p, hsa-miR-200a-3p, hsa-miR-200b-3p, hsa-miR-202-3p, hsa-miR-2052,
hsa-miR-20a-3p, hsa-miR-20b-3p, hsa-miR-2114-3p, hsa-miR-2116-3p, hsa-miR-212-3p, hsa-miR-214-3p, hsa-miR-216b-5p, hsa-miR-217-5p, hsa-miR-219a-1-3p, hsa-miR-221-3p, hsa-miR-222-3p, hsa-miR-224-3p, hsa-miR-25-3p, hsa-miR-27a-3p, hsa-miR-27b-3p, hsa-miR-2909, hsa-miR-29b-1-5p, hsa-miR-300, hsa-miR-301a-3p, hsa-miR-301b-3p, hsa-miR-302c-3p, hsa-miR-30a-3p, hsa-miR-30b-3p, hsa-miR-30c-1-3p, hsa-miR-30c-2-3p,
hsa-miR-30d-3p, hsa-miR-30e-3p, hsa-miR-3120-3p, hsa-miR-3134, hsa-miR-3140-3p, hsa-miR-3143, hsa-miR-3144-3p, hsa-miR-3145-3p, hsa-miR-3158-3p, hsa-miR-3163, hsa-miR-3170, hsa-miR-3192-5p, hsa-miR-32-3p, hsa-miR-3200-3p, hsa-miR-323a-3p, hsa-miR-326, hsa-miR-330-3p, hsa-miR-331-3p, hsa-miR-337-3p, hsa-miR-338-3p, hsa-miR-34a-3p, hsa-miR-34c-3p, hsa-miR-362-3p, hsa-miR-363-3p, hsa-miR-367-3p,
hsa-miR-373-3p, hsa-miR-374a-3p, hsa-miR-376c-3p, hsa-miR-377-3p, hsa-miR-381-3p, hsa-miR-411-3p, hsa-miR-421, hsa-miR-4260, hsa-miR-4261, hsa-miR-4271, hsa-miR-4280, hsa-miR-4281, hsa-miR-4282, hsa-miR-4289, hsa-miR-4295, hsa-miR-4298, hsa-miR-4306, hsa-miR-4312, hsa-miR-4314, hsa-miR-4315, hsa-miR-4317, hsa-miR-432-3p, hsa-miR-4324, hsa-miR-452-3p, hsa-miR-454-3p,
hsa-miR-486-3p, hsa-miR-490-3p, hsa-miR-491-3p, hsa-miR-494-3p, hsa-miR-498-5p, hsa-miR-499a-3p, hsa-miR-500a-3p, hsa-miR-500b-5p, hsa-miR-501-3p, hsa-miR-502-3p, hsa-miR-505-3p, hsa-miR-508-3p, hsa-miR-509-3-5p, hsa-miR-510-5p, hsa-miR-511-5p, hsa-miR-513a-3p, hsa-miR-513c-5p, hsa-miR-514b-3p, hsa-miR-516a-3p, hsa-miR-516b-3p, hsa-miR-517-5p, hsa-miR-517c-3p, hsa-miR-518a-3p, hsa-miR-518c-3p, hsa-miR-519a-3p,
hsa-miR-519b-3p, hsa-miR-519c-3p, hsa-miR-520d-3p, hsa-miR-520f-3p, hsa-miR-520g-3p, hsa-miR-520h, hsa-miR-522-3p, hsa-miR-524-3p, hsa-miR-525-3p, hsa-miR-527, hsa-miR-539-5p, hsa-miR-544a, hsa-miR-545-3p, hsa-miR-548a-5p, hsa-miR-548b-3p, hsa-miR-548c-3p, hsa-miR-548d-3p, hsa-miR-548e-3p, hsa-miR-548h-5p, hsa-miR-548i, hsa-miR-548j-5p, hsa-miR-548m, hsa-miR-548n, hsa-miR-548o-3p, hsa-miR-548p,
hsa-miR-548w, hsa-miR-548x-3p, hsa-miR-556-3p, hsa-miR-559, hsa-miR-561-3p, hsa-miR-567, hsa-miR-575, hsa-miR-578, hsa-miR-586, hsa-miR-588, hsa-miR-603, hsa-miR-606, hsa-miR-612, hsa-miR-616-3p, hsa-miR-618, hsa-miR-622, hsa-miR-624-3p, hsa-miR-625-3p, hsa-miR-627-5p, hsa-miR-630, hsa-miR-640, hsa-miR-641, hsa-miR-643, hsa-miR-653-5p, hsa-miR-656-3p,
hsa-miR-657, hsa-miR-675-3p, hsa-miR-6807-3p, hsa-miR-7-2-3p, hsa-miR-759, hsa-miR-761, hsa-miR-9-3p, hsa-miR-924, hsa-miR-92a-1-5p, hsa-miR-92b-3p
